Organism: Homo sapiens
Source: Enrichr library PFOCR Pathways 2023
Set type: genes read from a pathway figure of a published paper
Resource: https://pfocr.wikipathways.org/

Genes (13):
- CYP11A1 (cytochrome P450 family 11 subfamily A member 1)
- CYP17A1 (cytochrome P450 family 17 subfamily A member 1)
- DENND1A (DENN domain containing 1A)
- GATA6 (GATA binding protein 6)
- HSD3B1 (hydroxy-delta-5-steroid dehydrogenase, 3 beta- and steroid delta-isomerase 1)
- HSD3B2 (hydroxy-delta-5-steroid dehydrogenase, 3 beta- and steroid delta-isomerase 2)
- INS (insulin)
- INS2
- INSR (insulin receptor)
- LHB (luteinizing hormone subunit beta)
- LHCGR (luteinizing hormone/choriogonadotropin receptor)
- MAPK1 (mitogen-activated protein kinase 1)
- RAB5B (RAB5B, member RAS oncogene family)

Gene set: PMC6656421 F8
Study: PMC6656421
